GO term: guanine catabolic process
Species: Canis lupus familiaris
Database: Gene Ontology annotations
Description: The chemical reactions and pathways resulting in the breakdown of guanine, 2-amino-6-hydroxypurine, a purine that is one of the five main bases found in nucleic acids and a component of a number of phosphorylated guanosine derivatives whose metabolic or regulatory functions are important.
Identifier: GO:0006147
Synonyms: guanine breakdown; guanine catabolism; guanine degradation
Parent terms: is a purine nucleobase catabolic process; is a guanine metabolic process
Aspect: biological process
Evidence codes: IEA electronic annotation

Genes annotated directly (3):
- GDA (guanine deaminase): involved in, IEA
- URAD (ureidoimidazoline (2-oxo-4-hydroxy-4-carboxy-5-) decarboxylase): involved in, IEA
- XDH (xanthine dehydrogenase): involved in, IEA
